Organism: Homo sapiens
Source: miEAA, GO Annotations indirect mature

microRNAs (289):
hsa-let-7a-2-3p, hsa-let-7a-5p, hsa-let-7b-5p, hsa-let-7d-5p, hsa-let-7g-3p, hsa-miR-101-3p, hsa-miR-106a-5p, hsa-miR-106b-5p, hsa-miR-1179, hsa-miR-1185-5p, hsa-miR-1199-5p, hsa-miR-1207-5p, hsa-miR-1228-3p, hsa-miR-1229-5p, hsa-miR-1238-3p, hsa-miR-124-3p, hsa-miR-125a-3p, hsa-miR-125b-5p, hsa-miR-126-3p, hsa-miR-1260b, hsa-miR-1265, hsa-miR-1267, hsa-miR-1276, hsa-miR-1277-5p, hsa-miR-128-3p,
hsa-miR-1295b-5p, hsa-miR-1304-3p, hsa-miR-130a-3p, hsa-miR-130b-5p, hsa-miR-133a-3p, hsa-miR-133b, hsa-miR-136-5p, hsa-miR-144-3p, hsa-miR-145-5p, hsa-miR-146b-3p, hsa-miR-1470, hsa-miR-148a-5p, hsa-miR-155-5p, hsa-miR-15a-5p, hsa-miR-15b-5p, hsa-miR-16-5p, hsa-miR-17-5p, hsa-miR-181a-5p, hsa-miR-181b-5p, hsa-miR-181c-5p, hsa-miR-181d-5p, hsa-miR-186-5p, hsa-miR-190a-3p, hsa-miR-1912-3p, hsa-miR-192-3p,
hsa-miR-195-5p, hsa-miR-196a-5p, hsa-miR-196b-5p, hsa-miR-197-5p, hsa-miR-203a-3p, hsa-miR-20a-5p, hsa-miR-2116-3p, hsa-miR-214-3p, hsa-miR-216a-5p, hsa-miR-216b-5p, hsa-miR-222-3p, hsa-miR-223-5p, hsa-miR-224-3p, hsa-miR-2355-5p, hsa-miR-23b-3p, hsa-miR-25-3p, hsa-miR-26a-5p, hsa-miR-26b-5p, hsa-miR-27a-3p, hsa-miR-27b-3p, hsa-miR-297, hsa-miR-298, hsa-miR-29a-3p, hsa-miR-29c-5p, hsa-miR-302b-5p,
hsa-miR-302d-5p, hsa-miR-30a-5p, hsa-miR-30b-5p, hsa-miR-30c-5p, hsa-miR-30d-5p, hsa-miR-30e-5p, hsa-miR-3120-3p, hsa-miR-3123, hsa-miR-3130-5p, hsa-miR-3132, hsa-miR-3154, hsa-miR-3160-5p, hsa-miR-3173-5p, hsa-miR-3180-5p, hsa-miR-3183, hsa-miR-3184-3p, hsa-miR-3190-3p, hsa-miR-32-5p, hsa-miR-328-3p, hsa-miR-329-3p, hsa-miR-335-5p, hsa-miR-342-3p, hsa-miR-34a-3p, hsa-miR-3606-5p, hsa-miR-3614-3p,
hsa-miR-3616-5p, hsa-miR-3617-3p, hsa-miR-3619-5p, hsa-miR-362-3p, hsa-miR-3620-3p, hsa-miR-363-3p, hsa-miR-363-5p, hsa-miR-3646, hsa-miR-3662, hsa-miR-3665, hsa-miR-367-3p, hsa-miR-3672, hsa-miR-3679-5p, hsa-miR-3688-3p, hsa-miR-3691-3p, hsa-miR-371b-5p, hsa-miR-373-5p, hsa-miR-374a-5p, hsa-miR-377-3p, hsa-miR-377-5p, hsa-miR-382-3p, hsa-miR-3908, hsa-miR-3914, hsa-miR-3915, hsa-miR-3924,
hsa-miR-3925-5p, hsa-miR-3928-3p, hsa-miR-3941, hsa-miR-409-3p, hsa-miR-411-5p, hsa-miR-412-3p, hsa-miR-423-3p, hsa-miR-424-3p, hsa-miR-424-5p, hsa-miR-4257, hsa-miR-4267, hsa-miR-4289, hsa-miR-4291, hsa-miR-4297, hsa-miR-4303, hsa-miR-4311, hsa-miR-4325, hsa-miR-4469, hsa-miR-4482-5p, hsa-miR-4484, hsa-miR-4495, hsa-miR-4514, hsa-miR-455-3p, hsa-miR-4633-5p, hsa-miR-4635,
hsa-miR-4667-3p, hsa-miR-4670-3p, hsa-miR-4670-5p, hsa-miR-4691-5p, hsa-miR-4692, hsa-miR-4698, hsa-miR-4709-3p, hsa-miR-4710, hsa-miR-4723-3p, hsa-miR-4736, hsa-miR-4753-3p, hsa-miR-4762-3p, hsa-miR-4766-5p, hsa-miR-4768-5p, hsa-miR-4769-3p, hsa-miR-4779, hsa-miR-4786-5p, hsa-miR-4795-5p, hsa-miR-483-3p, hsa-miR-484, hsa-miR-487a-3p, hsa-miR-487b-3p, hsa-miR-490-5p, hsa-miR-491-3p, hsa-miR-495-5p,
hsa-miR-497-5p, hsa-miR-500a-5p, hsa-miR-501-5p, hsa-miR-5010-3p, hsa-miR-5011-5p, hsa-miR-5093, hsa-miR-510-3p, hsa-miR-511-3p, hsa-miR-515-5p, hsa-miR-517a-3p, hsa-miR-517c-3p, hsa-miR-5189-3p, hsa-miR-5196-3p, hsa-miR-519d-5p, hsa-miR-519e-5p, hsa-miR-520a-5p, hsa-miR-520c-3p, hsa-miR-522-3p, hsa-miR-525-5p, hsa-miR-532-3p, hsa-miR-542-5p, hsa-miR-545-5p, hsa-miR-548a-3p, hsa-miR-548aa, hsa-miR-548ac,
hsa-miR-548ad-3p, hsa-miR-548ap-3p, hsa-miR-548ar-3p, hsa-miR-548az-3p, hsa-miR-548bb-3p, hsa-miR-548d-3p, hsa-miR-548e-3p, hsa-miR-548f-3p, hsa-miR-548h-3p, hsa-miR-548t-3p, hsa-miR-548v, hsa-miR-548z, hsa-miR-550a-5p, hsa-miR-551b-5p, hsa-miR-5581-5p, hsa-miR-5582-3p, hsa-miR-5584-5p, hsa-miR-5587-5p, hsa-miR-5589-3p, hsa-miR-561-3p, hsa-miR-567, hsa-miR-5696, hsa-miR-5699-5p, hsa-miR-573, hsa-miR-579-3p,
hsa-miR-583, hsa-miR-603, hsa-miR-607, hsa-miR-6073, hsa-miR-6077, hsa-miR-6124, hsa-miR-616-5p, hsa-miR-6502-3p, hsa-miR-6504-3p, hsa-miR-6507-5p, hsa-miR-6515-3p, hsa-miR-657, hsa-miR-664b-3p, hsa-miR-670-3p, hsa-miR-6732-5p, hsa-miR-6745, hsa-miR-6747-5p, hsa-miR-6749-3p, hsa-miR-6751-3p, hsa-miR-6752-5p, hsa-miR-6769b-3p, hsa-miR-6770-5p, hsa-miR-6780a-3p, hsa-miR-6792-3p, hsa-miR-6795-3p,
hsa-miR-6799-3p, hsa-miR-6800-3p, hsa-miR-6804-5p, hsa-miR-6806-5p, hsa-miR-6807-5p, hsa-miR-6808-5p, hsa-miR-6817-3p, hsa-miR-6832-5p, hsa-miR-6833-3p, hsa-miR-6838-5p, hsa-miR-6840-3p, hsa-miR-6842-5p, hsa-miR-6849-3p, hsa-miR-6858-3p, hsa-miR-6864-3p, hsa-miR-6867-5p, hsa-miR-6873-3p, hsa-miR-6881-3p, hsa-miR-6887-3p, hsa-miR-6893-5p, hsa-miR-7-5p, hsa-miR-7110-3p, hsa-miR-7110-5p, hsa-miR-7111-3p, hsa-miR-7515,
hsa-miR-761, hsa-miR-765, hsa-miR-7703, hsa-miR-7976, hsa-miR-8485, hsa-miR-873-5p, hsa-miR-874-3p, hsa-miR-877-3p, hsa-miR-9-5p, hsa-miR-922, hsa-miR-92a-3p, hsa-miR-92b-3p, hsa-miR-940, hsa-miR-944

microRNA set: ionotropic glutamate receptor signaling pathway (GO:0035235)
